# Neurilemmoma

Organism: Homo sapiens
Source: Enrichr library GeDiPNet 2023
Set type: genes associated with a disease
Resource: http://gedipnet.bicnirrh.res.in/

Genes (10):
AXL EED LZTR1 NF1 NF2 PRKAR1A RNF43 SMARCB1 SUZ12 WT1
